Organism: Homo sapiens
Source: ChEA3 tissue library, urinary
Content: genes co-expressed with the factor in samples of this tissue

Co-expressed genes (299):
HOXC12, CXXC4, REPS2, GSG1L, STUM, NKX2-3, DISP2, ZIC5, NOVA2, HMGB3, EGR3, ZFHX3, OAZ2, HS3ST4, SP8, CLPS, CPA2, CPA1, PNLIP, MUM1, CTRB2, FOXF2, CELA3A, SAPCD2P1, CTRB1,
RP5-1108M17.5, HM190170.1, RP11-359P18.5, MICOS10-NBL1, USP17L21, IGLV3-31, ABHD17AP9, BSNDP1, RP11-666A1.7, DNM1P47, TRBJ2-2, AMY2A, SYCN, SAMD13, BNIP3P6, EML2, CPB1, FBXO9, OR9S24P, RP11-72M10.7, BMP8B, CST9LP1, FAM90A15, OR4A6P, ZMAT5,
RP4-666O22.3, GP2, OR9P1P, ELOA3P, ATP5PD, VN1R33P, PRMT7, PRAMEF22, COL10A1, RP11-19N8.6, GOLGA2P9, ARGFXP1, CELA3B, KRTAP10-2, RASGEF1C, RAB37, PNLIPRP2, NXPE2P1, CTC-360J11.6, ZNF485, OSBPL10, RPS29P13, CTD-2369P2.10, CCDC71, H4C16,
RP11-232A1.2, POU3F2, ATP7B, PLA2G10, PLA2G1B, COL8A2, MAPK9, FAM47B, RP11-135M8__A.1, RP11-170L3.6, CD6, OR7A11P, FEZF2, WFDC9, BOD1P2, RP11-1292F20.1, SPMAP2, OR4C12, CACNA1G, POU3F3, OR52E3P, HS3ST2, MRPL20, AE000659.41, HTATSF1,
SLC38A9, CTB-159G17.4, ARVCF, KRT19P2, PKD1P1, SMCO4P1, SLC7A5P2, RP11-163O19.1, PPP1R26P5, OR4D8P, KATNIP, DUSP29, RP11-1021N1.1, H4C11, ECM1P1, AC005086.3, ZNF624, RP11-98J23.1, NDRG3, ASAH2B, UAP1L1, RP11-89M20.1, RP11-157E21.2, IGHV1-14, RP11-715L17.1,
TBC1D3P3, PIGQP1, FBXO46, ZNF500, KDM4B, RP11-548K12.5, WNT2, OR4K5, RP11-356I18.1, RP11-684B2.5, ZNHIT1P1, OBSCN, OR4M1, COL16A1, EIF1AD, RP11-404F10.5, CLUHP11, PHLDB3, DACT3, CTD-2351A8.1, H4C5, COL5A3, KRTAP4-5, EMILIN1, IGLV10-67,
OR4F6, RP11-536C10.14, CTB-60E11.11, RP11-434H6.2, TSNARE1, GPR137C, C16orf54, TARS2P1, AP3B2, COL25A1, AOPEP, TRPS1, OR10N1P, KIAA0586, NOX5, OR3B1P, OR2AI1P, RP11-177B4.1, RARRES2P10, OR1L6, CTD-2593A12.3, H4C2, H4C3, RP11-89C3.2, TXNL1P1,
KRTAP10-7, RP11-174C7.3, LLNLF-136C3.1, H4C8, NOBOX, HTRA3, RP11-467I20.5, RP11-228G3.1, ZNF469, RP1-281E18.1, IL27RA, RGS9, SNED1, OR4C48P, EFCAB12, CSTP1, PKD1, TRBV21OR9-2, EPHB4, S1PR3, BMP8A, SDHAP2, ACTR3BP3, MMP11, H2BC4,
RP11-62L10.1, VWA1, H2BC8, AC144838.2, ODAD1, CNN2P7, OR11L1, ZSWIM1, RP11-20B24.3, ZFPM2, BANP, RP5-1121H13.1, NRSN1, NUGGC, UBE2E1, RP5-965K10.3, H2BC9, ORMDL3, SLC1A6, H2AC21, DUX4L33, KIF26B, RP11-345E19.2, RP11-169L17.5, ANKRD30BL,
SSPOP, SIGLEC12, ARHGAP42P3, PKHD1, CEND1P1, MED15, AC104057.1, GUSBP9, SHC3, AC110754.3, RP11-147B8.4, HSPB9, ARGFX, ABCD1P2, U82695.9, IGHJ2, KRTAP12-4, H4C14, RP11-49K24.9, CCDC134, CELA2B, TNRC18P1, PPP1R2C, H2AC6, RP11-467M13.3,
REXO1L3P, CTB-118P15.3, RP11-958N24.1, MAD1L1, IGLVI-63, COL27A1, KRTAP12-2, IKBKB, KLF18, MEX3D, MAGEB6B, GS1-383H3.6, ZDHHC8, UNC13C, SH3GL1P1, LL22NC03-84E4.11, HK3, SHANK3, DUX4L19, KRTAP12-3, AF238380.8, IGHV3-25, INMT, ELOA2, POLR3KP1,
RP11-790J24.2, RP11-670N15.2, RP11-813B8.1, SUN2, RP11-1212A22.1, LYZL4, AIFM3, TRBV5-5, AKT2, OR5J1P, IFNA2, ZNF609, SLC30A4, COL5A1, PLEKHG6, RP11-121C1.1, OR7C2, PLEKHA2, RPL9P16, AP5Z1, GSTA6P, RP11-321E2.2, RP11-294L11.1, GEMIN8P3

Transcription factor: FOXB2 (forkhead box B2)
